Organism: Canis lupus familiaris
Source: Gene Ontology annotations
Aspect: biological process
Evidence codes: IEA electronic annotation

Genes annotated directly: involved in, IEA (8):
- A0A8I3PI22
- A0A8I3PZZ5
- GGN (gametogenetin)
- LOC119868446 (spindlin-2)
- MCM9 (minichromosome maintenance 9 homologous recombination repair factor)
- NR6A1 (nuclear receptor subfamily 6 group A member 1)
- SPATA22 (spermatogenesis associated 22)
- SPIN1 (spindlin 1)

Further genes annotated to more specific terms (292):
A0A8I3NCN0, A0A8I3NQQ8, A0A8I3PT12, A0A8I3Q1L2, A0A8I3RSS6, A0A8I3SB09, ABHD2, ACRBP, ACTL7A, ACTL9, ADGRG2, AGFG1, AGFG2, AKAP4, ALKBH5, AR, ARMC12, ARMC2, ARRDC5, ASZ1, BAG6, BBOF1, BOLL, BRDT, BTBD18,
C14orf39, C3orf62, CABS1, CABYR, CATSPER1, CATSPER2, CATSPER3, CATSPER4, CATSPERB, CATSPERE, CATSPERZ, CCDC136, CCDC146, CCDC181, CCDC28A, CCDC42, CCDC62, CCER1, CCR6, CDYL, CEP131, CEP57, CFAP157, CFAP20, CFAP206,
CFAP43, CFAP44, CFAP47, CFAP54, CFAP61, CFAP65, CFAP91, CFAP97, CFAP97D1, CFTR, CHD5, CHN2, CLOCK, CNBD2, CRTAP, CTCF, CTCFL, CUL4A, DAZAP1, DAZL, DCAF13, DDB1, DDX25, DHX36, DMC1,
DMRT1, DMRTA2, DMRTB1, DNAH1, DNAH12, DNAH3, DNAH7, DND1, DNMT3L, DPY19L2, DRC7, DRC9, DSP, DZIP1, EDN1, EDNRA, EFCAB9, ELSPBP1, FBXO47, FIGNL1, FKBP6, FNDC3A, FNDC8, FOXA3, FOXJ2,
FOXJ3, GABRB3, GALNTL5, GARIN1A, GJA1, GK2, GMCL1, HERC4, HERPUD2, HOATZ, HORMAD1, HROB, HSF5, HSPA2, IFT20, IFT25, IFT27, IFT81, IFTAP, IHO1, ING2, IQCF1, IQCN, JAG2, KAT8,
KATNAL1, KCTD19, KIT, KMT2D, KRT9, LGR4, LOC100684931, LOC102152531, LOC106558419, LOC111097660, LOC119863904, LOC119870509, LOC119873878, LOC119878901, LOC119881789, LOC486307, LOC486445, LRGUK, LRRC46, LRRC8A, LSM14B, M1AP, MAEL, MARF1, MEA1,
MEI4, MEIG1, MEIKIN, MEIOB, MEIOC, MEIOSIN, METTL14, MNS1, MOS, MOV10L1, MYCBPAP, NANOS1, NANOS2, NANOS3, NDC80, NECTIN2, NICOL1, NLRP14, NME5, NPPC, NPR2, PABPC1L, PAFAH1B2, PAFAH1B3, PCSK4,
PDCL2, PIWIL1, PIWIL2, PIWIL4, PLD6, PLN, PMFBP1, PNLDC1, PRKACA, PRM2, PRMT7, PTEN, PVR, PYGO1, PYGO2, RAB24, RACGAP1, RARA, RBM46, RFX2, RGS2, RHBDD1, RNF2, ROPN1, RPL10L,
RSBN1, RSPH1, SASS6, SEC23IP, SEPTIN12, SHCBP1L, SLC19A2, SLC25A31, SLC9A8, SOHLH1, SOHLH2, SOX30, SOX9, SPACA1, SPAG17, SPAG6, SPATA16, SPATA20, SPATA25, SPATA46, SPATA6, SPATA6L, SPATC1L, SPEF2, SPEM1,
SPIRE1, SPIRE2, SPMAP2, SPMIP7, SPPL2C, STAU1, STAU2, STK33, STRA8, SUN5, SYCE3, SYCP2, TBC1D21, TCAIM, TCFL5, TCP11, TDRD1, TDRD12, TDRD5, TDRD6, TDRD7, TDRD9, TDRKH, TDRP, TEX11,
TEX14, TEX15, TMEM119, TMEM203, TMEM232, TMPRSS12, TNP1, TNP2, TPGS1, TRIP13, TSSK1, TSSK2, TSSK3, TSSK4, TSSK6, TTC12, TTC21A, TTLL3, TTLL5, TTLL8, TUBA8, TUBG1, TXNDC8, VPS54, WASHC5,
WDR77, WEE2, XRN2, YIF1B, YY1, ZAR1, ZAR1L, ZCWPW1, ZDBF2, ZDHHC5, ZMYND12, ZNF541, ZNF628, ZNF830, ZP3, ZPBP, ZPBP2

GO term: gamete generation
The generation and maintenance of gametes in a multicellular organism. A gamete is a haploid reproductive cell.
Identifier: GO:0007276
Parent terms: is a multicellular organismal reproductive process; part of sexual reproduction
Child terms with annotated genes: germ cell development (175); female gamete generation (51); germ cell proliferation (1); male gamete generation (247)
